GO term: phosphorylation
Species: Canis lupus familiaris
Database: Gene Ontology annotations
Description: The process of introducing a phosphate group into a molecule, usually with the formation of a phosphoric ester, a phosphoric anhydride or a phosphoric amide.
Identifier: GO:0016310
Parent terms: is a phosphate-containing compound metabolic process
Child terms with annotated genes: protein phosphorylation (4); lipid phosphorylation (4); carbohydrate phosphorylation (11)
Aspect: biological process
Evidence codes: IDA direct assay

Genes annotated directly (1):
- MAPK14 (mitogen-activated protein kinase 14): involved in, IDA PMID:9688607

Further genes annotated to more specific terms (19):
FGGY, GCK, DGKQ, GNPTAB, PRKDC, DGKE, PDGFB, PRKCD, RBKS, HK2, TKFC, HK1, POMK, DGKG, HKDC1, PDGFRB, HK3, DGKA, GALK1
